Transcription factor: Prrx1 (paired related homeobox 1)
Species: Mus musculus
Database: TFLink, small-scale evidence

Targets (4):
- Ckm (creatine kinase, muscle): inferred by curator [ORegAnno]; PMID 1360403, 26578589
- Sox9 (SRY (sex determining region Y)-box 9): inferred by curator [TRRUST]; PMID 23355395, 29087512
- Tgfb3 (transforming growth factor, beta 3): inferred by curator [TRRUST]; PMID 29087512, 18296734
- Tnc (tenascin C): inferred by curator [TRRUST]; PMID 11244566, 29087512, 12741393
